# lipoprotein transport

Organism: Pseudomonas aeruginosa PAO1
Source: Gene Ontology annotations
Aspect: biological process
Evidence codes: IBA biological aspect of ancestor; IDA direct assay; IEA electronic annotation

The directed movement of any conjugated, water-soluble protein in which the nonprotein group consists of a lipid or lipids, into, out of or within a cell, or between cells, by means of some agent such as a transporter or pore.

Genes annotated directly (3):
- PA2986 (hypothetical protein): involved in, IDA PMID:17350955; IEA
- PA2988 (hypothetical protein): involved in, IEA
- lolA (outer-membrane lipoprotein carrier protein): involved in, IEA; IBA

Identifier: GO:0042953
Parent terms: is a protein transport; is a lipoprotein localization
